Relations of Homo sapiens GALNT12 in MSigDB transcription factor motif sets, through Pathway Commons

GALNT12 has its expression controlled by POU2F1; RUNX1; TEAD1.